Organism: Rattus norvegicus
Source: Gene Ontology annotations
Aspect: biological process
Evidence codes: IEA electronic annotation; ISO sequence orthology

Genes annotated directly (1):
- Akna (AT-hook transcription factor): involved in, IEA; ISO

Further genes annotated to more specific terms (5):
- Specc1l (sperm antigen with calponin homology and coiled-coil domains 1-like)
- Spi1 (Spi-1 proto-oncogene)
- Trpv4 (transient receptor potential cation channel, subfamily V, member 4)
- Abca12 (ATP binding cassette subfamily A member 12)
- Cdsn (corneodesmosin)

GO term: delamination
The process of negative regulation of cell adhesion that results in a cell or sheet of cells splitting off from an existing epithelial sheet.
Identifier: GO:0060232
Parent terms: is a negative regulation of cell-cell adhesion
Child terms with annotated genes: corneocyte desquamation (2); neural crest cell delamination (1); neuroblast delamination (1); blood vessel endothelial cell delamination (1); endothelial to hematopoietic transition (1)
